Human immunodeficiency virus type 1 (STRAIN UGANDAN / ISOLATE U455): curated Gene Ontology annotations
Source: UniProt-GOA
Evidence codes: ISS sequence or structural similarity

host cell plasma membrane (cellular component, GO:0020002)
- gag (Gag polyprotein): located in, ISS

virion membrane (cellular component, GO:0055036)
- gag: located in, ISS
